Organism: Mus musculus
Source: miEAA, miRWalk GO mature

microRNAs (10):
mmu-miR-15a-5p, mmu-miR-181a-5p, mmu-miR-223-3p, mmu-miR-297a-5p, mmu-miR-30e-5p, mmu-miR-324-3p, mmu-miR-340-5p, mmu-miR-451a, mmu-miR-541-5p, mmu-miR-7b-5p

microRNA set: GO0002142 stereocilia ankle link complex
